Set: chr9p23
Species: Homo sapiens
Database: MSigDB 2026.2.Hs, positional gene sets
Description: Ensembl 116 genes in cytogenetic band chr9p23
Exact source: Ensembl 116 human gene annotation on the GRCh38.p14 reference chromosomes only.

Members (24):
AKAP8P1, ATP5PDP3, ENSG00000224935, ENSG00000230920, ENSG00000303032, IMP3P1, JKAMPP1, LINC00583, LINC01235, LINC03131, LINC03190, LURAP1L, LURAP1L-AS1, MPDZ, PES1P2, PRDX1P1, PTPRD, PTPRD-DT, RN7SL5P, RN7SL849P, RNU2-47P, RPL3P11, RPS26P3, TYRP1
